Organism: Homo sapiens
Source: Human Protein Atlas

Genes (183):
- AARD: (cell type enhanced, 19.4 nCPM)
- ABCA3 (ATP binding cassette subfamily A member 3): (group enriched, 315.6 nCPM)
- ACOXL (acyl-CoA oxidase like): (cell type enhanced, 396.6 nCPM)
- ADGRD1: (cell type enhanced, 121.1 nCPM)
- ADGRF5: (cell type enhanced, 347.7 nCPM)
- ADRA1B: (cell type enhanced, 27.7 nCPM)
- AGR3: (cell type enhanced, 887.3 nCPM)
- ALCAM: (cell type enhanced, 1377.2 nCPM)
- ALDH3B1: (cell type enhanced, 60.6 nCPM)
- ALOX15B: (cell type enhanced, 63.9 nCPM)
- ALPG: (cell type enhanced, 1.4 nCPM)
- ALPP: (group enriched, 21.3 nCPM)
- AQP1: (cell type enhanced, 126.2 nCPM)
- AQP4 (aquaporin 4): (cell type enhanced, 392.4 nCPM)
- ARFGEF3: (cell type enhanced, 461.0 nCPM)
- ARHGAP42: (cell type enhanced, 447.6 nCPM)
- ARHGEF38: (cell type enhanced, 207.9 nCPM)
- ATP11A: (cell type enhanced, 712.8 nCPM)
- ATP13A4: (cell type enhanced, 404.9 nCPM)
- ATP8A1: (cell type enhanced, 621.5 nCPM)
- BCAM: (cell type enhanced, 227.1 nCPM)
- BFSP1 (beaded filament structural protein 1): (cell type enhanced, 16.6 nCPM)
- BMP3: (cell type enhanced, 23.4 nCPM)
- C16orf89: (cell type enhanced, 239.7 nCPM)
- C1orf116: (cell type enhanced, 137.1 nCPM)
- C4BPA: (cell type enhanced, 240.3 nCPM)
- C8orf34 (chromosome 8 open reading frame 34): (cell type enhanced, 374.0 nCPM)
- CACNA2D2: (cell type enhanced, 96.3 nCPM)
- CAV1: (cell type enhanced, 880.9 nCPM)
- CCNJL: (cell type enhanced, 71.0 nCPM)
- CDK14 (cyclin dependent kinase 14): (cell type enhanced, 785.0 nCPM)
- CEACAM6: (cell type enhanced, 847.2 nCPM)
- CELSR1: (cell type enhanced, 126.7 nCPM)
- CGN: (cell type enhanced, 108.4 nCPM)
- CHSY3: (cell type enhanced, 190.5 nCPM)
- CISH: (cell type enhanced, 41.3 nCPM)
- CIT: (cell type enhanced, 109.5 nCPM)
- CLDN18: (cell type enhanced, 313.5 nCPM)
- CLIC2: (cell type enhanced, 67.0 nCPM)
- CNTN6: (cell type enhanced, 79.8 nCPM)
- CPAMD8: (cell type enhanced, 64.1 nCPM)
- CPM: (cell type enhanced, 509.0 nCPM)
- CRTAC1: (cell type enhanced, 111.7 nCPM)
- CTSE: (cell type enhanced, 389.4 nCPM)
- CTSH: (cell type enhanced, 507.9 nCPM)
- CXCL17: (cell type enhanced, 562.8 nCPM)
- CYB5A: (cell type enhanced, 1918.9 nCPM)
- CYP4B1: (cell type enhanced, 260.4 nCPM)
- DAPK1: (cell type enhanced, 532.5 nCPM)
- DAPK2: (cell type enhanced, 353.5 nCPM)
- DEFB4B: (cell type enhanced, 2.3 nCPM)
- DHCR24: (cell type enhanced, 317.0 nCPM)
- DRAM1: (cell type enhanced, 269.3 nCPM)
- DUOX1: (cell type enhanced, 282.7 nCPM)
- DUOXA1: (cell type enhanced, 155.1 nCPM)
- ENSG00000254979: (cell type enhanced, 3.4 nCPM)
- ENSG00000273088: (cell type enhanced, 22.6 nCPM)
- ERP27 (endoplasmic reticulum protein 27): (cell type enhanced, 55.0 nCPM)
- ESYT3: (cell type enhanced, 34.3 nCPM)
- FAM13A (family with sequence similarity 13 member A): (cell type enhanced, 726.2 nCPM)
- FAM174B: (cell type enhanced, 175.6 nCPM)
- FAM20A: (cell type enhanced, 193.0 nCPM)
- FLRT3: (cell type enhanced, 203.6 nCPM)
- FOLR1: (cell type enhanced, 449.6 nCPM)
- FOXA2 (forkhead box A2): (cell type enhanced, 59.4 nCPM)
- FREM2: (cell type enhanced, 87.1 nCPM)
- GNA14: (cell type enhanced, 160.4 nCPM)
- GPC4: (cell type enhanced, 79.6 nCPM)
- GPR39: (cell type enhanced, 253.0 nCPM)
- GPRC5A: (cell type enhanced, 2174.5 nCPM)
- HCAR1: (cell type enhanced, 9.1 nCPM)
- HMCN1 (hemicentin 1): (cell type enhanced, 244.2 nCPM)
- HSD17B13: (cell type enhanced, 73.2 nCPM)
- ICAM1: (cell type enhanced, 695.7 nCPM)
- ICAM4: (cell type enhanced, 71.4 nCPM)
- ICAM5: (cell type enhanced, 28.6 nCPM)
- IFT57: (cell type enhanced, 526.5 nCPM)
- INHBB: (cell type enhanced, 31.1 nCPM)
- IQCN: (cell type enhanced, 115.7 nCPM)
- IRX2: (cell type enhanced, 149.0 nCPM)
- ITGA3: (cell type enhanced, 168.5 nCPM)
- ITGA9: (cell type enhanced, 258.7 nCPM)
- KCNQ3: (cell type enhanced, 210.0 nCPM)
- KLK14: (cell type enhanced, 2.3 nCPM)
- KRT7: (cell type enhanced, 1574.9 nCPM)
- LDLR: (cell type enhanced, 664.7 nCPM)
- LGSN: (cell type enhanced, 5.5 nCPM)
- LIMCH1: (cell type enhanced, 1343.4 nCPM)
- LIMD1: (cell type enhanced, 179.0 nCPM)
- LMO3: (cell type enhanced, 472.7 nCPM)
- LMO7: (cell type enhanced, 753.6 nCPM)
- LNX2: (cell type enhanced, 185.3 nCPM)
- LPCAT1: (cell type enhanced, 40.2 nCPM)
- MACROD2: (cell type enhanced, 5447.3 nCPM)
- MAGI3: (cell type enhanced, 1217.7 nCPM)
- MALL: (cell type enhanced, 19.5 nCPM)
- MBIP: (cell type enhanced, 325.2 nCPM)
- MECOM: (cell type enhanced, 1936.3 nCPM)
- MET (MET proto-oncogene, receptor tyrosine kinase): (cell type enhanced, 417.5 nCPM)
- MGST1: (cell type enhanced, 1536.8 nCPM)
- MLPH: (cell type enhanced, 208.0 nCPM)
- MRPL14: (cell type enhanced, 423.8 nCPM)
- MS4A15: (group enriched, 100.3 nCPM)
- MSLN: (cell type enhanced, 127.0 nCPM)
- MUC1: (cell type enhanced, 176.8 nCPM)
- NAPSA (napsin A aspartic peptidase): (group enriched, 1533.5 nCPM)
- NEDD4L: (cell type enhanced, 2573.1 nCPM)
- NKX2-1: (cell type enhanced, 3.0 nCPM)
- NKX2-8 (NK2 homeobox 8): (cell type enhanced, 3.9 nCPM)
- NOD1: (cell type enhanced, 96.6 nCPM)
- NPNT: (cell type enhanced, 387.6 nCPM)
- NRP2: (cell type enhanced, 183.6 nCPM)
- OSMR: (cell type enhanced, 367.0 nCPM)
- PARM1: (cell type enhanced, 181.5 nCPM)
- PARP14: (cell type enhanced, 262.0 nCPM)
- PCSK9: (cell type enhanced, 7.9 nCPM)
- PDLIM2: (cell type enhanced, 8.1 nCPM)
- PEBP4: (cell type enhanced, 435.1 nCPM)
- PEG10: (cell type enhanced, 537.7 nCPM)
- PELI1 (pellino E3 ubiquitin protein ligase 1): (cell type enhanced, 913.3 nCPM)
- PIGA: (cell type enhanced, 113.5 nCPM)
- PITPNM3: (cell type enhanced, 44.6 nCPM)
- PLA2G10: (cell type enhanced, 25.9 nCPM)
- PRMT8 (protein arginine methyltransferase 8): (cell type enhanced, 63.4 nCPM)
- PRSS12: (cell type enhanced, 68.4 nCPM)
- PTCHD1: (cell type enhanced, 36.9 nCPM)
- PTGFR: (cell type enhanced, 36.5 nCPM)
- PXMP4: (cell type enhanced, 54.0 nCPM)
- RASSF9 (Ras association domain family member 9): (cell type enhanced, 79.9 nCPM)
- RGS16: (cell type enhanced, 154.6 nCPM)
- RHOBTB2: (cell type enhanced, 124.2 nCPM)
- RIPPLY3: (cell type enhanced, 3.3 nCPM)
- RNASE1: (cell type enhanced, 2328.2 nCPM)
- RND1: (cell type enhanced, 52.2 nCPM)
- RNF145: (cell type enhanced, 607.2 nCPM)
- ROS1: (group enriched, 77.9 nCPM)
- RP1: (cell type enhanced, 340.5 nCPM)
- SCD: (cell type enhanced, 201.4 nCPM)
- SCGB3A2: (cell type enriched, 15918.6 nCPM)
- SCNN1A (sodium channel epithelial 1 subunit alpha): (cell type enhanced, 295.7 nCPM)
- SCNN1B: (cell type enhanced, 168.1 nCPM)
- SCNN1G: (cell type enhanced, 86.0 nCPM)
- SDC4: (cell type enhanced, 573.0 nCPM)
- SDR16C5: (cell type enhanced, 168.6 nCPM)
- SEC14L4: (cell type enhanced, 7.4 nCPM)
- SEC14L6: (cell type enhanced, 15.8 nCPM)
- SEL1L3: (cell type enhanced, 245.5 nCPM)
- SEMA4A: (cell type enhanced, 309.3 nCPM)
- SFTA2: (group enriched, 477.4 nCPM)
- SFTPB: (group enriched, 14487.9 nCPM)
- SFTPD: (group enriched, 367.3 nCPM)
- SGMS2: (cell type enhanced, 857.4 nCPM)
- SGPP2: (cell type enhanced, 457.5 nCPM)
- SLC22A3 (solute carrier family 22 member 3): (cell type enhanced, 244.3 nCPM)
- SLC22A31: (cell type enhanced, 143.5 nCPM)
- SLC26A9: (cell type enhanced, 34.8 nCPM)
- SLC34A2: (cell type enhanced, 1120.7 nCPM)
- SLC39A8: (cell type enhanced, 421.0 nCPM)
- SLC6A14: (cell type enhanced, 159.2 nCPM)
- SLPI: (cell type enhanced, 11204.8 nCPM)
- SMPDL3B: (cell type enhanced, 38.0 nCPM)
- SNX25: (cell type enhanced, 531.8 nCPM)
- SNX30: (cell type enhanced, 173.8 nCPM)
- STEAP4: (cell type enhanced, 282.5 nCPM)
- SUSD2: (cell type enhanced, 145.7 nCPM)
- SYT15: (cell type enhanced, 2.0 nCPM)
- TACC2: (cell type enhanced, 1001.1 nCPM)
- TCIM: (cell type enhanced, 422.5 nCPM)
- TMC5: (cell type enhanced, 419.3 nCPM)
- TMEM125: (cell type enhanced, 123.3 nCPM)
- TMEM238: (cell type enhanced, 149.0 nCPM)
- TRIM71: (cell type enhanced, 18.0 nCPM)
- UBTD1: (cell type enhanced, 114.4 nCPM)
- UNC13B: (cell type enhanced, 606.3 nCPM)
- USP54: (cell type enhanced, 538.5 nCPM)
- VEPH1: (cell type enhanced, 236.0 nCPM)
- WNT5A: (cell type enhanced, 59.5 nCPM)
- WNT7B: (cell type enhanced, 26.2 nCPM)
- WTIP: (cell type enhanced, 61.4 nCPM)
- WWTR1: (cell type enhanced, 546.4 nCPM)
- XKRX (XK related X-linked): (cell type enhanced, 13.6 nCPM)
- ZDHHC9: (cell type enhanced, 129.9 nCPM)
- ZNF385B: (cell type enhanced, 1160.6 nCPM)

Gene class: Elevated expression in Transitional alveolar cells (cell type)
